# LCLC97TM1

Organism: Homo sapiens
Source: Harmonizome dataset DepMap CRISPR Gene Dependency
Set type: cell line
Association: gene-cell line associations by sensitivity of cell line to gene knockdown
Measurement: relative cell proliferation

Large Cell Lung Carcinoma cell line (Cancer Dependency Map)

Genes (970):
CPEB2 BAIAP2L1 ZC3HAV1L MANSC1 AHSG FAM217A C6orf132 HDGFL3 MAK QTRT2 FIGNL1 RBM43 RFX4 SERPINB1 METTL2B CFAP418 FABP7 SARAF AK1 HILPDA MSRB2 MBNL2 URGCP IFT54 IDUA
AVPI1 NAT1 SH3GL2 LRP2BP CCR5 ANKRD37 LONP2 MTMR14 SPINK5 TIPE3 INAVA CELF5 UGGT2 CLNK PPP1R9A RAB3IP STK36 P4HB TMEM167B SMYD2 MORN5 CAPN10 BOLA1 OR2A14 GAPT
EZH1 STX17 SERPINB6 EFCAB3 ZNF510 SYT1 PLEKHH3 CASKIN1 NUDCD1 CCDC25 YPEL4 TJP3 SQOR FAM110A SLC25A24 APOL2 FAM162A MSMB SLC27A3 AIF1L CYBA SEMA4B CLIC6 UVSSA GOLGA4
CATSPER3 CIMAP1A SPIB IGFBP4 ATXN3 CDK8 IL1RAPL2 PHLDB2 TPH1 RBPJL TERB2 TRIM65 FUT3 PIP4P1 DESI1 CCDC38 PROKR2 CRMP1 MANBAL C2CD2 WDR76 RASGRP4 TLE5 ZBTB37 COCH
PCDHB15 USP30 MAGIX DDC TMEM125 BGLAP NGF SLC25A42 ZNF75A WFDC8 NR2F6 OR1L3 TFF1 OGG1 ERICH6 GOLPH3 CEP72 EFCAB9 LMOD2 THYN1 HOXD4 PCDHGA2 ASH1L IQCF2 EHF
OR4N5 ZNF827 ING5 TEX14 ZBED11 NAT2 ZFP1 TM4SF1 CTSA DOP1B EFCAB11 MNX1 FAM171B SLC35D2 FAM241A ATP6V0E2 CCDC62 CLCN5 KAT6A CAMK1D SEC14L3 CLDN10 RAB8A TXNDC15 PDHA2
SENP8 IDI2 CCDC181 GSTCD HTRA2 RDX C2orf72 ITGB1BP2 CC2D2A SNX25 EHBP1L1 SLC9A5 SCG2 TMEM61 FKBP4 FBXW4 FUZ CHD1L CLEC4F DEFA5 OR5B17 TRPM4 RUNDC1 TASP1 SMIM20
SLC25A17 MACROH2A1 VAMP8 LRRC63 AP1S3 DBF4B WDR17 ELK4 ZNF222 TTC13 LY6K RUSC1 MLLT1 GATA5 AIF1 HNRNPH3 TMED5 IL6R PRR11 CD68 TMEM106A FRAT2 ZNF394 COPS9 SLC19A3
CCDC185 SYAP1 PODXL2 CERKL FNIP2 VXN RAD21L1 GIPR SFT2D1 NKD2 BSPH1 TXNIP PHOSPHO1 SCP2 IL21 LOXL1 AARSD1 FYTTD1 EVI5L BARHL2 RAD23A TLDC2 IFT81 PMCH HRH3
NAB2 PMM1 MVB12A DCLRE1C BCL9L JMJD8 SLC5A5 STAT3 EN1 ZDHHC4 SAG HRAS SMYD5 CCDC150 ZNF836 HSPA4 PCDHGA12 RBM27 NUTM2F IL6ST PRKCA CPNE3 KPTN ASB10 MAT2B
SLC71A2 NUDT17 IGFBP1 ANKRD40 GSDMC IFI44 TESK2 VTA1 AASS MACROH2A2 LAMC2 CRIP3 GPR151 RNF115 GLIPR1L1 RABEPK SLC36A1 SERPIND1 FHL3 ZNF165 UBE2F GBP5 GSTO1 USP16 CD320
USP15 SYT11 KCNK4 NMUR2 PDZRN4 SLC6A15 PCP2 SMIM18 FIRRM SACK1A C9orf85 DRC2 FAM222A NIPSNAP3A OR1A2 ZDHHC1 BCL6 VANGL1 TAS2R5 JAML RGS13 DKK4 SLC25A21 MAP7 DRAM2
CNTROB ZMIZ2 USP47 AGXT2 SHROOM4 ANP32E STAG1 ICAM2 ZNF786 BCL2A1 DPPA5 PTGR3 SRR H2AC21 GAN CLDN11 DENND6A CAPNS1 LRRC8D DLX3 PRSS22 AKR1A1 FAM47B RBBP8NL CYB5R1
ATP7B CNKSR2 ASB8 CTSO MUS81 RSBN1 SH3PXD2A HAGHL SHMT1 CHRND LMF2 SAT2 PATL1 CFAP57 ERAP1 NAPRT PDLIM7 FAM234A WFDC9 LAD1 TIA1 OR51B5 GFAP SUSD5 SCARB2
ZFYVE19 PLEKHA8 CHAC2 CNN3 MFNG GLUD1 SOFU1 COL5A2 ZDHHC12 MYH14 STAC3 BNIP3 RAB11A ZMYM2 ZNF114 PKNOX2 NGEF ZDHHC8 EEF1AKMT4 CPA5 GFI1B SULT1E1 SCIN FBXL6 ZBTB42
AGMAT GSK3B C1QTNF3 PHLDB3 C5orf22 TDRD1 KIFAP3 C8orf76 ARHGEF28 WBP2 ITGA6 DRG1 DCUN1D3 DHX29 CRYGC NOCT SPATA33 ITM2B WASHC3 VSX1 HAL LARP6 SIRT2 ZNF839 ETV7
ITIH6 MKLN1 BSCL2 IFI27 DPEP1 LMCD1 DNMT3A TBX2 CYP21A2 METTL21A IQGAP1 DALRD3 RNF167 PIANP ACOT12 FRMD3 HOMER3 SLC38A11 NXPH1 ZFP69B WDR5B SLC46A2 C3orf62 KLHL11 SHE
GDPD1 NRIP3 CUL4A RASSF5 JADE3 MMP3 IL17REL TIMP3 SNAP25 ICA1L CPE NOX4 MIGA2 PECR CAMKK1 TMEM154 NIT1 PLEC TNFAIP2 HAGH FOXJ3 HSPA12B ADA RTKN GPR137C
AIMP1 TMEM71 SIRT4 RNASET2 LRRC8C SPAG4 COQ9 CNIH2 PSMF1 SPEM1 SLC35E1 PGF GNAT3 SSTR3 CNPY4 BRK1 GTSF1 ZNF189 SLC25A27 TET1 PRDM9 SP8 ATOSB CYB5R4 HGH1
MSLN SYBU LEFTY2 NEIL3 NPVF M1AP TAFA2 ISYNA1 UGT1A4 CAPN11 ACER2 OR2K2 GSTM3 TENT4B EPHA1 ZNF639 MAGI2 TNFRSF17 EME2 PON1 ATAD2 FBXO43 TAS2R46 GCM2 GOLGA7B
CHMP1A FAM135A KANK2 TXNDC17 TDO2 HSPA13 CR2 MSANTD1 WIPF3 DIPK1A DCUN1D5 ARFGEF1 HOOK2 CBLN4 CFHR1 NSD2 TRADD MSN RNF169 OR1I1 TP53BP1 CDK14 HMOX2 FAM24B FUCA2
ERBIN C21orf140 TBC1D17 NLK HOXA9 MEX3A ARHGAP6 DAO DHX32 NFATC2IP CLPSL2 CFL2 HOXC5 CLDN6 MAST2 KRT33B MUC1 REM1 LYVE1 GZMM ZNF555 PLPP1 SPATA22 TMEM212 PRKACA
ZNF223 CA7 DAGLB HSF2BP KLHDC1 ENDOG CFAP97D1 TDRD5 TEX38 MMP24 MTAP DNMBP ZNF512B EFHC1 ZNF687 TNFRSF1A CDC42SE2 ZNF778 HCAR1 KLHDC10 GNRH1 PTPRK ENTPD7 CC2D1B CIMIP2A
MARCHF1 MKNK2 ZDHHC17 MIER1 ADRA2C EGR1 COL9A3 ABCA8 CUTC ST6GALNAC2 SLC4A2 ART4 PGM2 TTC32 LPAR3 ZGPAT MYO5A ZFAND1 STPG3 LRRC71 ATRNL1 NPHS2 GLB1L3 MED23 HDAC11
TINAG MGMT IQUB INPP5E HBP1 ANP32D ENTR1 PRR19 MYL4 SBF1 CIC CST9 TRMO CBFB ERO1B IL17RC C6orf58 SHARPIN AP3B2 MCCD1 NCF2 TTPAL NAGLU ANAPC16 SERINC4
ARF6 GDF1 ATP5MGL DNAJC13 ZBTB14 FANK1 LRFN4 PLD2 RAC2 PDZK1IP1 PCM1 PLAU ZNF277 PJA2 COMMD8 CDKN3 SCPEP1 JKAMP CEP76 GNAI1 BRPF1 BZW2 PDK3 FAM229A PPL
GOLPH3L C1orf56 KRTAP4-9 FGD5 CD1C WFDC10A FBXL17 HSBP1 MUC20 GRAMD4 TNFRSF12A KCTD11 ANKRA2 HAP1 BTBD10 ITFG1 DCAF10 FBXL8 CYTH1 TAF1L RND2 RASA4 KDM5A ANKMY2 TECPR1
OR6X1 SLC38A9 CCDC137 GJC3 C1QTNF12 SCAMP2 DYNC2LI1 MED15 ERMN SAXO2 OAF ANKRD7 TIGD3 DENND4B UBOX5 KIAA1143 ECE1 MASP1 LRRC39 FUNDC2 KRTAP6-2 GPR75 SPECC1L LTAP1 SCRG1
ARHGEF2 FOXO3 RNF26 ZNF546 IFI30 DEFB123 HNRNPA0 SRGAP1 CACNG2 CLXN CMTM1 VASN ITIH2 QTRT1 DTX3 SERPINB13 RAC3 VRTN ANO2 ATP1B4 S100A14 SYCE2 DCAF12 NPC2 PCP4L1
RUNX2 NTAN1 PHTF1 FAM13A SMC1B NME2 CYP2B6 CTNND1 RB1 CDCP2 AMDHD1 CNGB1 SCG5 STPG4 CEP152 NAGPA UCP2 PACS1 NEDD4 PRKAG2 CASP7 SLC32A1 GALNT2 RNF32 DEF8
ZNF552 RGS7BP LRRC45 SAMHD1 CARMIL2 SEPTIN8 DCUN1D2 IL34 UBXN4 IL40 MYRIP PXMP2 ANKRD52 SNX32 SPATA16 FAM53A DAPP1 DNAJC6 PPP4R3A H3C1 DCST2 CHRAC1 RAB5A PRXL2C SLC7A1
USP42 AP4E1 IGFBP5 VCPKMT ABHD12B ARMCX1 STAT5A TUB ARSH SERTM1 TMEM132D PLEKHB2 AOX1 MXRA5 PPARA THEM4 NABP1 RHOF MMP1 ARPC1B NID1 CERS1 CDK2AP2 MIEF2 CCDC22
LMBR1L P3H1 TMEM42 SLC25A30 SELENBP1 TRIM61 SLC25A41 MEAK7 MAPRE2 HJV MLX CAMK2D FPR1 ZNF208 GPR162 FMO3 PCDHGA8 LRRC28 PEX26 ZAR1L CSRP3 KRT75 POGZ PCCA ZNF160
FGF7 CNTN6 ZC3H3 OAT L3MBTL2 NCAN CDK17 RSAD1 VAX1 ZCCHC2 OR2T2 RHBDL1 KRT15 DNAAF6 RNASEH2A CAMSAP1 SSC5D RBBP7 ZNF268 ZNF566 CEP250 UBR2 LGALS8 B3GNT1 NMRAL1
CASP10 TIPARP GARIN4 SPATA25 AEBP1 CSF3 TMEM131L OR2A12 RSPO1 S100A2 TLR9 RNASEH2B SMURF1 MARK1 DNAH5 EIF4ENIF1 KRTAP17-1 INSL3 PCDHGB1 GOLGA7 OTOS DIPK2B HENMT1 CD19 ZNF469
ZNF600 MAPK15 RTN4 DRC5 NANP DEPTOR OXSM MUC16 ANKZF1 ZNF638 SLC48A1 GLUL SPIN3 SETD3 FBN3 ULBP2 FERMT3 ATG12 FRMPD1 ALOX5 MTUS1 NUDT22 PCDHB16 DIPK1B VN1R1
NFKBIB MAP3K11 ARMH2 RAB27B YIPF2 TSC22D4 BBOF1 CNTF CNBD2 TMEM50A GPATCH1 IFT88 XXYLT1 TM2D1 STX3 DMD LLGL1 MCEE CTRB2 FHIP1A EXOC7 STX2 OPN4 RGS20 P2RX4
PCBD2 CX3CL1 GMCL1 GNAI3 EDRF1 NDUFS6 OSER1 NUDT5 ARMC6 STOX1 NTN4 KCTD16 TRIM14 SEMA4D SDCBP2 PIK3R4 PEX16 ADIPOQ CZIB COQ8B SYNE1 DHX57 MCCC1 SCGB2A1 PRDX3
HSPB6 SNAI3 PRXL2A FTL KRTAP4-3 RIC3 TAAR1 PPIL3 SIGLEC7 UAP1 SRGAP3 PI15 CYP26A1 ARHGAP11A PIK3C2G ABCA13 PI4K2B BOLA3 PF4 FAAP20

Link: https://depmap.org/portal/cell_line/ACH-000596
